Neural crest stem cell, Hair follicle
Homo sapiens, CellMarker 2.0

Cell Ontology: CL:0000034
Papers: Isolation and Culture of Neural Crest Stem Cells from Human Hair Follicles. Methods in molecular biology (Clifton, N.J.) 2016 (PMID 27431246)
Tissue: Hair follicle
Condition: normal

Marker genes (3):
- ITGA4 (integrin subunit alpha 4): experiment (PMID 27431246)
- B3GAT1 (beta-1,3-glucuronyltransferase 1): reported as HNK1; experiment (PMID 27431246)
- NGFR (nerve growth factor receptor): reported as CD271; experiment (PMID 27431246)
